Organism: Xenopus laevis
Source: Gene Ontology annotations
Aspect: molecular function
Evidence codes: IEA electronic annotation; ISS sequence or structural similarity

Genes annotated directly (2):
- rdh7.L: enables, IEA
- sdr16c5.L: enables, IEA

Shown not to apply (1):
- akr1a1.L (aldo-keto reductase family 1, member A1 (aldehyde reductase) L homeolog): enables, ISS

GO term: all-trans-retinol dehydrogenase (NAD+) activity
Catalysis of the reaction: all-trans-retinol--[retinol-binding protein] + NAD+ = all-trans-retinal--[retinol-binding protein] + H+ + NADH. Recognizes the substrate both in free form and when bound to cellular-retinol-binding-protein (CRBP1), but has higher affinity for the bound form.
Identifier: GO:0004745
Parent terms: is a alcohol dehydrogenase (NAD+) activity
